Organism: Homo sapiens
Source: miEAA, miRTarBase mature

microRNAs (15):
- hsa-miR-548d-3p
- hsa-miR-6793-3p
- hsa-miR-6771-3p
- hsa-miR-32-5p
- hsa-miR-484
- hsa-miR-320a-3p
- hsa-miR-548bb-3p
- hsa-miR-18a-5p
- hsa-miR-548z
- hsa-miR-4775
- hsa-miR-548as-3p
- hsa-miR-590-3p
- hsa-miR-548h-3p
- hsa-miR-183-5p
- hsa-miR-548ac

microRNA set: NEO1
